Argininemia
Homo sapiens, Orphanet rare diseases and associated genes

A rare autosomal recessive amino acid metabolism disorder characterized by variable degrees of hyperammonemia leading to progressive loss of developmental milestones and spasticity in the absence of treatment.

Identifier: ORPHA:90
Parent terms: is a Disorder of urea cycle metabolism and ammonia detoxification; is a Neurometabolic disease

Associated genes (1):
- ARG1 (arginase 1): disease-causing germline mutation(s), PMID:20301338
